Organism: Mus musculus
Source: miEAA, GO Annotations indirect mature

microRNAs (19):
- mmu-miR-362-5p
- mmu-miR-465a-5p
- mmu-miR-196a-5p
- mmu-miR-3085-3p
- mmu-miR-149-5p
- mmu-miR-340-5p
- mmu-miR-425-5p
- mmu-miR-190a-5p
- mmu-miR-196b-5p
- mmu-miR-1896
- mmu-miR-3470b
- mmu-miR-9-5p
- mmu-miR-465c-5p
- mmu-miR-15a-5p
- mmu-miR-129-5p
- mmu-miR-465b-5p
- mmu-miR-3087-3p
- mmu-miR-324-3p
- mmu-miR-3064-5p

microRNA set: miRNA transport (GO:1990428)
